GO term: radial glial cell differentiation
Species: Xenopus tropicalis
Database: Gene Ontology annotations
Description: The process in which neuroepithelial cells of the neural tube give rise to radial glial cells, specialized bipotential progenitors cells of the brain. Differentiation includes the processes involved in commitment of a cell to a specific fate.
Identifier: GO:0060019
Parent terms: is a glial cell differentiation
Child terms with annotated genes: forebrain radial glial cell differentiation (1)
Aspect: biological process
Evidence codes: ISS sequence or structural similarity

Genes annotated directly (1):
- pou2f1 (POU class 2 homeobox 1): acts upstream of or within, ISS

Further genes annotated to more specific terms (1):
- mettl14 (methyltransferase 14, N6-adenosine-methyltransferase non-catalytic subunit)
